GO term: polyphosphate biosynthetic process
Species: Candida albicans SC5314
Database: Gene Ontology annotations
Description: The chemical reactions and pathways resulting in the formation of a polyphosphate, the anion or salt of polyphosphoric acid.
Identifier: GO:0006799
Synonyms: polyphosphate anabolism; polyphosphate biosynthesis; polyphosphate formation; polyphosphate synthesis
Parent terms: is a polyphosphate metabolic process; is a biosynthetic process
Aspect: biological process
Evidence codes: IBA biological aspect of ancestor

Genes annotated directly (2):
- VTC3 (vacuolar transporter chaperone): involved in, IBA
- VTC4 (Vtc4p): involved in, IBA
